Human betaherpesvirus 5 membrane glycoprotein UL8 (gene: UL8)
Homo sapiens, Enrichr library Virus-Host PPI P-HIPSTer 2020

Set type: human proteins that interact, or are predicted to interact, with a virus or viral protein
Resource: http://phipster.org/

Genes (20):
- CNTN6 (contactin 6)
- DSCAM (DS cell adhesion molecule)
- DSCAML1 (DS cell adhesion molecule like 1)
- HMCN1 (hemicentin 1)
- KAZALD1 (Kazal type serine peptidase inhibitor domain 1)
- MYBPC1 (myosin binding protein C1)
- MYBPC2 (myosin binding protein C2)
- MYBPC3 (myosin binding protein C3)
- MYLK (myosin light chain kinase)
- MYOM1 (myomesin 1)
- OBSL1 (obscurin like cytoskeletal adaptor 1)
- OPCML (opioid binding protein/cell adhesion molecule like)
- PALLD (palladin, cytoskeletal associated protein)
- PDGFRB (platelet derived growth factor receptor beta)
- PSG2 (pregnancy specific beta-1-glycoprotein 2)
- ROBO3 (roundabout guidance receptor 3)
- ROR2 (ROR family WNT receptor 2)
- SPEG (striated muscle enriched protein kinase)
- TTN (titin)
- TUBA1A (tubulin alpha 1a)
